Organism: Caenorhabditis elegans
Source: Gene Ontology annotations
Aspect: molecular function
Evidence codes: IBA biological aspect of ancestor; IDA direct assay; IEA electronic annotation

Genes annotated directly (3):
- sir-2.1: enables, IDA PMID:15254550
- hst-1 (Heparan sulfate N-sulfotransferase 1): enables, IBA
- hda-11: enables, IEA

Further genes annotated to more specific terms (13):
F43G6.17 F59B2.3 hda-1 hda-10 hda-2 hda-3 hda-4 hda-5 hda-6 pigl-1 sir-2.2 sir-2.3 sir-2.4

GO term: deacetylase activity
Catalysis of the hydrolysis of an acetyl group from a substrate molecule.
Identifier: GO:0019213
Parent terms: is a deacylase activity
Child terms with annotated genes: N-acetylglucosaminylphosphatidylinositol deacetylase activity (1); N-acetylglucosamine-6-phosphate deacetylase activity (1); protein lysine deacetylase activity (13)
